GO term: primary adaptive immune response involving T cells and B cells
Species: Sus scrofa
Database: Gene Ontology annotations
Description: An adaptive immune response mediated by naive T or B cells against an antigen not previously encountered by immune system.
Identifier: GO:0090721
Parent terms: is a adaptive immune response based on somatic recombination of immune receptors built from immunoglobulin superfamily domains; is a primary adaptive immune response
Aspect: biological process
Evidence codes: IEA electronic annotation

Genes annotated directly (1):
- BACH2 (BTB domain and CNC homolog 2): involved in, IEA
